PBX3 (PBX homeobox 3)
Homo sapiens, ChEA3 tissue library, hematopoietic

Content: genes co-expressed with the factor in samples of this tissue

Co-expressed genes (300):
PPM1H, TPSP2, DUTP1, RP11-307I2.1, CYCSP29, KRT86, RP11-147L13.7, CLC, PPP4R1, AURKAP1, XXBAC-BPGBPG34I8.1, RP4-560B9.6, LIPT2, RP11-259G18.1, TBCAP2, TAAR5, SLC25A39P1, OR13C3, RP11-432M8.19, AHSA2P, CROCCP1, RPS3AP1, PROSER1, KCTD9P3, HOXA5,
RFLNB, OR4C13, HOXA6, CTD-2302E22.1, ISCA1P2, CCDC33, RP11-727F15.14, HOXB3, HOXA9, AC004920.2, GOLGA8N, FNDC11, RPS15AP16, OR4C9P, FAM187B2P, RP3-477M7.5, NKAIN1P1, GLYATL1P4, RPL12P50, MPP7, HOXA10, RP11-575C1.1, STAC3, HMGN1P8, RP11-578F21.10,
RP11-403D15.1, RP11-322L17.1, RP11-168J18.6, GLYAT, VIM, GPR27, COL4A5, AC055876.1, BLZF2P, BAHCC1, ZNF329, PJA1, NKX2-3, RPS3P2, RP11-589F5.4, LTK, SNIP1, RP11-864J10.2, NAT14, RPGRIP1L, CCDC3, RUNX1, OSBPL5, B9D2, HMGB3P30,
HOMER3, ZBTB35, AC017078.1, RPSAP70, RP11-398J16.1, PDIK1L, PIK3AP1, HAL, FGF10, H4C15, CEP170P1, LLFOS-48D6.2, TSC22D3, ZNF613, FOXC1, RP11-1100L3.4, ADPGK, COX6CP13, SLC38A10, AP000357.4, MBNL1, RP11-506B6.5, CTBP2, HOXA11, CARD9,
ATP8B4, MEF2D, ARHGAP32, MED28P2, RP11-26F2.2, CCDC163, NOC2LP2, RP11-262D11.2, PDPR, PKN3, RHPN1, DCAF5, IRF2BP2, RP11-368M16.8, MROH8, ZNF736P1Y, TBC1D9B, RP1-20I3.3, DGAT1, CDC27P3, MAN2B1, RNF220, AP5Z1, PEX12P1, CACNA2D4,
DMXL2, CDC73, NSMCE3, FOS, SPATA1, AK2, MKS1, TOP2B, FOSB, RP11-201K10.3, IPPK, MYO15B, RP11-314A15.2, UGT1A6, KDM2B, GPAT2, INPPL1, KRT17P2, GOLGA8J, ETNK1, STOX2, RP11-578F21.13, CTC-661I16.2, HDAC10, RP11-307P22.1,
RP11-213G2.1, KRT85, EMB, HOXA3, GOLGA8S, ZNF503, AIFM3, PNISR, RP11-341D18.5, CBLN3, IL12A, SCPEP1, C4orf51, RP11-443I9.1, RPL37AP8, CTBP2P7, MSI2, RGL2, JUN, GOLGA8M, CCL23, TXLNGY, ZFP57, TEF, ARHGAP33,
ARTN, CCDC136, ACADVL, CD99P1, EFNB3, ZFP91, COL9A2, FZD10, RP11-98J23.2, RAB15, KCNN2, ANXA1, AHNAK, FAM90A24, CLEC11A, MYADM, ARHGAP4, ZCCHC24, RP11-397D21.1, PLPPR3, MSX2P1, KRT17P6, APOC4-APOC2, TRIO, HOXA4,
COPG2, DGKD, TTBK2, CD81, ETS2, OR52H1, DDX39B, TARBP1, NMD3P2, GOLGA8B, CCR10, AKT1, CAT, TGOLN2, MYH3, RP11-66N5.2, GPR162, HOXB1, CFD, LANCL3, FUT4, AZIN2, CCL1, SRP68P3, SRGN,
RP3-431A14.4, SF1, ZXDC, PIWIL4, SLC75A1, PDCD6IPP1, MCL1, CEP104, DAZAP1, IRX5, LENG8, TRBV8-2, RFX8, RP11-745A24.2, H1-12P, HMGN1, RPL26, TPMTP2, RPS6P7, LTB4R2, RP11-432B6.3, METTL8P1, FLT3, TP53INP2, ESYT2,
NME2P1, CLCN7, MERTK, GOLGA8R, SPATA2L, LY6G6C, BCL3, HOXB8, ATF6B, LRCH4, RP11-19P22.10, CLIP2, ACIN1, CEBPA, RP11-206F17.2, ARFGAP3, TRIM74, CICP14, RP11-270L13.1, HTR1DP1, RP11-488L18.4, CHPF2, KLF6, RPS24, TMEM200B,
ZNF80, DNM1P32, PPIAL4D, IRX3, DDX10, MTARC1, SEPTIN10P1, MT-ND2, ZNF185, HSH2D, HMGB1P3, UBXN7, PLD3, RPL5P17, RP11-259P15.3, RASA4DP, C3orf80, TRGC1, ZNF219, TYK2, SRP68P2, HNRNPA1P16, RP11-141P6.1, GOLGA8Q, BMI1
